TBX22 (T-box transcription factor 22)
Homo sapiens, ChEA3 tissue library, cervix

Content: genes co-expressed with the factor in samples of this tissue

Co-expressed genes (300):
SPTLC1P5, RP11-397A15.4, RP11-566F5.2, IMP3P1, IGLVIV-59, MRPS18BP2, RP11-289E15.1, RP3-378P9.1, RP11-375N15.1, CTD-2230M5.1, RP1-142O9.2, RP11-169I9.2, RP4-724P12.1, RP11-740N7.3, RP11-170L3.2, RP11-136I13.2, AC087499.4, CLUHP11, AC007560.1, SULT1C2P2, CTD-3051L14.14, CYP4A43P, DPH3P2, GAPDHP50, OR4A17P,
AC104698.2, KIR2DS2, HNRNPMP2, TACC1P1, RP11-600G3.1, HIRAP1, RP11-286B5.1, RP11-280K24.6, CH507-210P18.3, EPPIN-WFDC6, RP4-669B10.6, ANKRD26P2, RP11-287F9.1, RP11-445P17.6, RP11-511B23.4, RP5-892F13.2, RP11-456A14.1, NUFIP1P1, IL9, RP11-56L13.6, HSFY1P1, CA5AP1, RP11-465I4.3, RP11-225B17.1, RP11-60C6.6,
DEFB105A, RP11-1094M14.1, GS1-309P15.3, TRIM51FP, RP11-572C15.3, RP11-379K17.2, CT47A11, IGLV2-28, RP11-1113L8.7, RP11-175I17.6, RPL35AP22, DLEU1, CRP, RP11-627D16.2, AE000658.30, RP11-317M22.1, VN1R11P, RP11-282M24.1, RP11-40C6.2, RP11-605F14.2, RPL7L1P7, OR2AK2, OR1N1, RP11-74B21.1, AL162151.3,
RP11-1137G4.5, RP11-320J16.1, FAM236A, RPS21P8, RP5-1014O16.10, SPATA31E3P, RP3-492P14.2, ZNF80, SLC17A1, ADAD1, RPL37P4, RP11-189G24.2, RP11-16O13.1, RP11-49P4.7, RP11-90D4.4, ZSWIM2, AC144838.3, RP11-505O17.1, CTC-499B15.1, RP11-744J10.2, DNAJC19P8, BNIP3P19, PRELID3BP8, MTCYBP19, VDAC2P4,
VDAC1P10, SEPHS1P7, TRBV5-8, RP11-629O1.4, LARP1BP1, IGLCOR22-2, TBC1D3JP, RP11-407A16.1, OR6B3, RP1-200G19.1, RP11-65B23.3, CHCHD2P2, ZFAND2B, RP1-52D1.1, RP11-41L14.1, RP11-60C6.8, IL15, VN1R96P, AC104772.1, ANAPC15, OR11Q1P, RPL7P30, LAMTOR4, RP11-779O18.4, NDFIP1P1,
RP11-27M5.1, AC090958.1, UMOD, RP11-302F12.1, TRAV30, UQCRQ, RP11-863K10.4, NDUFB1, RP11-69H7.4, MRPS36P2, TMSB10P1, OR7E31P, FIS1, AL022578.1, GPR139, RP11-760D2.12, RP11-671E7.1, LLNLF-191C12.1, RARRES2P2, RP1-152L7.9, RP11-616L12.4, H2AC9P, RP11-56L13.4, MTND4LP12, IL5,
CYCSP51, RP11-791G16.5, RBM22P5, DPEP2, IL16, DPY19L2P2, AC138623.1, RP11-363I22.3, AC093826.1, RP5-1106H14.1, RP11-698E18.1, RP4-620F22.3, ACSBG1, WSCD1, OR1L3, TPH2, RP11-460N20.3, SLC5A4P1, SEMA4D, RP11-789L4.1, AZGP1P2, AC241377.1, OR7E18P, RPL5P16, RP11-455B2.9,
RP5-1100E15.4, RP11-345J4.6, RP1-73A14.1, RP11-175G14.2, MTCO2P1, ZNF347, ATP5MJ, RP11-62C3.10, RP11-278L15.7, ZNHIT1, REXO1L12P, OR8B9P, MICOS13, CTB-96E2.2, RP11-679I18.4, OCSTAMP, RP11-10O17.1, PGBD4, ABHD17AP4, CRIPTOP2, AC104058.1, ADGRV1, RP11-633G11.1, AC000077.2, BOLA3,
TNFRSF11B, RP4-680D5.4, SLC35E2A, SLC6A5, RP11-434H6.2, AC005786.3, GSDMA, KNCN, ENDOV, FEM1AP4, GNG7, H3-4, PXYLP1, AARS1P1, ABC12-47043100G14.2, ABC9-43961700F1.1, ABCB10P1, ABHD17AP8, AC002127.2, AC004386.3, AC004866.1, AC005042.1, AC005176.3, AC005357.1, AC005626.3,
AC006070.12, AC006133.3, AC006133.7, AC006328.1, AC006335.10, AC006335.6, AC006366.3, AC006390.4, AC006445.1, AC006499.9, AC006987.5, AC006989.2, AC007115.3, AC007274.2, AC007274.5, AC007322.1, AC007322.3, AC007322.5, AC007322.7, AC007742.3, AC007967.3, AC007967.4, AC008173.1, AC008622.1, AC008641.1,
AC008746.10, AC008984.5, AC009121.1, AC009161.1, AC009237.13, LINC03052, AC009237.4, AC009237.5, AC009237.6, AC009491.1, AC009491.2, AC009494.3, AC009892.2, AC009892.5, AC009892.9, AC009947.2, AC009965.1, AC010086.5, AC010141.1, AC010141.4, AC010141.6, AC010141.8, AC010153.3, AC010518.2, AC010518.3,
AC010655.1, AC010731.6, AC011233.2, AC011380.1, AC011998.2, AC012005.2, AC012075.1, AC012363.1, AC013269.5, AC013442.1, AC016694.2, AC016734.1, AC016907.2, AC016991.1, AC017019.1, AC018880.2, AC018892.8, AC018902.1, AC019185.3, AC022210.1, AC023128.2, AC023274.4, AC023274.6, AC024361.1, AC026449.1
